# PMC5684533-mmc2.docx-0-AKT1 AKT1

Organism: Homo sapiens
Source: Enrichr library Rummagene kinases
Set type: gene sets mined from supplementary tables of open-access papers
Resource: https://rummagene.com/

Genes (37):
EYA2 FANCI WT1 ERBB3 BCL2L2 CDKN2C TGFBR2 FLT4 MAP2K4 RAC1 RARA CRBN ELMO1 JAK3 KLHL6 SH2B3 FGF3 NTRK1 NFKBIA HNF1A ARAF STAG2 CBL CDH2 RPTOR
MUTYH GNAQ CYLD IKZF1 SMO MITF PRKAR1A BRD3 PARP4 PIK3CA AURKB TRRAP

Study: PMC5684533
